# SETDB1 (SET domain bifurcated histone lysine methyltransferase 1)

Organism: Homo sapiens
Source: ChEA3 tissue library, hematopoietic
Content: genes co-expressed with the factor in samples of this tissue

Co-expressed genes (300):
LARP7P2, KHDC3L, ZRANB3, ZNF678, RP13-1056D16.2, PRCD, ZBTB21, GS1-309P15.4, RP11-136G2.1, CTD-2517O10.5, SETP20, LSP1P1, SNAPC5P1, ZBTB6, VPS11, FRMD5, RP11-476C8.2, RP5-1174J21.2, PHF13, AP000347.4, RP11-318G8.2, PIP5K1P2, HMGB1P31, NAA40, SNRPFP2,
JADE3, ASB13, RP11-76H14.2, ATL2, GTF2IP4, FBXO41, ATP5MFP3, RP11-57B24.1, SNX16, LRP5L, IQCK, NKX6-3, RP11-1277A3.2, RPSAP62, RP11-216P16.6, LRRC26, MAP2K4P1, TRAM1L1, CHRNB3, TMEM44, SLC44A3, RPSAP43, DONSON, TDRD3, RPS4XP14,
BRCC3P1, NRL, FANCL, RP11-259F16.3, RP11-460N20.3, TRAV22, EID2, RP11-1O7.1, SAYSD1, RP11-478H16.1, RP11-477L16.2, GHC-210E9.2, AC079199.2, SSR2, RP11-568G20.2, TMED11P, FLOT2, TMEM70, RP11-397G17.1, ZDHHC23, RPS7P13, AK3P3, GPR150, RPL19P11, RP11-508N22.11,
TIMM8BP1, SHFL, PA2G4P1, PBRM1, RSL24D1P11, TRIM39-RPP21, LDHAP3, TARS3, RP11-1365D11.1, MED15P1, ZNF251, LRRC19, LNX1, MFSD6, SNX29P2, RPL31P57, RC3H2, RP11-738O11.9, TIA1, NDUFA5P1, MRFAP1L1, RP11-21G15.1, SAPCD2P3, PPP1R3F, RAET1K,
EP400, RFKP1, RPRD2, RPSAP59, SRP68, BNIP3P10, AC069063.2, ST13P11, MYO1A, RPL39P36, SPMIP2, CR848007.5, RP11-317B17.4, RP11-10G12.2, GRAMD1C, RP11-38O14.6, MRPS6P2, MED1, CCDC18, AGAP4, ZNF415, CTDSPL2, ELAVL1, RP11-452G18.2, ZFP62,
MRPS11P1, DLST, KIAA0930, CR769776.3, PHF10, TAF9BP1, RP11-271K11.5, EIF1AD, PANK3, LA16C-60G3.6, ARID3C, BCRP2, NDUFA5P12, RP11-6L6.2, SMG1P2, TRPC6, CASP4, ADCK2, RP11-665E10.5, GAPDHP22, ATP5MC2P1, AC004938.5, DPY19L2, LINS1, TRGV9,
MUL1, PRR13P3, CIMAP2, MRPS18CP4, GYG1P3, OR6M1, NOL9, CTD-2562G15.2, HIGD1AP5, LCORL, ADGRG5, P2RY8, WNT7B, PRPF38A, ASGR2, RP11-545E8.1, BARX1, MPND, THAP9, PIRT, SLC35B3, MAPKBP1, RP5-1189B24.1, RP11-1148O4.1, CHRDL1,
PDCL3P1, HMGB1P16, THAP12, OBI1, CTD-2522E6.4, DOCK8, MTCYBP14, AC013474.4, ITGA4, FAM32A, AHDC1, RP11-441M10.1, RP1-159M24.1, FAM78A, OFD1, IPO5, GBP7, HSD17B1P1, RP11-140C5.3, RAB5A, RP11-255H23.5, MCM10, RP11-407P2.1, RP11-380G5.3, ACTP1,
ALG3P1, RP11-164C12.1, RP1-182O16.2, AC000041.10, MTMR10, XKRYP3, IKZF2, MORF4L1P5, MCM3, PROB1, HMGB1P28, CTD-2282P23.1, RP11-544M22.13, CTD-3074O7.7, HPDL, EEF1A1P5, REG4, KCNJ8, GYG1P1, ST13P10, CDC6, PRDM14, KCNE2, ACOT1, IGHV3-29,
RP11-791G16.4, RPL31P63, CCNYL2, MED15P8, NR2C2, RPL31P47, NFE2L3P1, CTC-458A3.1, SNX29P1, FTO, RP5-891H21.5, AC020983.5, CD33, RP11-526D8.7, SDHCP3, RP11-453E17.4, INPP5K, EEF2, NELL1, RP11-803B1.2, LEAP2, SLC2A3P1, ZNF710, AFTPH, CTD-2124B8.2,
XRCC3, RP11-23F23.3, CH17-385C13.2, CDK6, RP11-466G12.2, THAP12P7, OR2T4, NSD1, MRPS10P2, GSTM2P1, GOT1, C15orf62, RP11-702H23.2, U47924.6, PA2G4P2, SMARCE1, RPL10AP5, ARHGEF2, RPS4XP1, C1orf141, RP11-173G21.1, PSMD4P1, CTD-3199J23.6, CAPN10, RP11-430L17.1,
ZFP90, RP11-717K11.2, RPSAP33, SLC35E2B, CCDC81, ZNF852, TFDP2, METTL3, HBP1, FNBP1, RP3-408N23.4, ARHGAP17, RPS15AP27, RP11-927P21.7, SMG1P5, DDX17, BMI1, AC004074.4, AC011816.1, MED13L, CTD-2010I16.1, RPL5, RPL39P18, LRRC37A12P, BPY2
